Kinase: IRAK3 (interleukin 1 receptor associated kinase 3)
Species: Homo sapiens
Database: KEA3, ARCHS4.coexp library
Content: genes co-expressed with the kinase across public RNA-seq samples

Co-expressed genes (300):
ABTB1, ACSL1, ADA2, ADAM8, ADCY7, ADGRE1, ADGRE2, ADGRE3, ADGRE5, ADGRG3, AIF1, AKAP13, AKNA, ALOX5, AOAH, AP5B1, APAF1, APBB1IP, APOBEC3A, APOBR, AQP9, ARAP1, ARHGAP26, ARHGAP27, ARHGAP30,
ARHGAP4, ARHGAP45, ARHGAP9, ARRB2, ATG16L2, ATP8B4, BACH1, BCL2A1, BST1, BTK, C5AR1, CARD8, CASP1, CCDC88B, CCR1, CCR2, CD14, CD1D, CD300C, CD300E, CD300LB, CD300LF, CD302, CD33, CD53,
CD68, CD86, CD93, CEACAM3, CFLAR, CFP, CHST11, CHST15, CLEC12A, CLEC12B, CLEC4D, CLEC4E, CLEC7A, CMTM6, CPPED1, CR1, CSF2RB, CTSS, CXCR2, CYBB, CYTH4, DDX60L, DENND3, DENND5A, DMXL2,
DOCK11, DOCK2, DOCK8, DOK3, DPYD, DYSF, EFHD2, EHBP1L1, ELF4, EMB, EMILIN2, EVI2B, FAM78A, FCAR, FCER1G, FCGR1A, FCGR1BP, FCGR2C, FCN1, FERMT3, FES, FGL2, FGR, FLI1, FMNL1,
FOSL2, FPR1, FPR2, FRAT1, FUT4, FYB1, GAB2, GAPT, GCA, GK, GLIPR1, GLIPR2, GLT1D1, GMIP, GNA15, GNAI2, GPCPD1, GPSM3, GRK2, HCK, HCLS1, HK3, HLA-DRB1, HLA-E, HRH2,
ICAM3, IFI30, IGSF6, IL10RA, IL17RA, IL6R, INPP5D, IRF5, ITGAM, ITGAX, ITGB2, JAK2, JAML, KCNE3, KLF13, LAIR1, LAPTM5, LAT2, LCP1, LCP2, LGALS9, LILRA1, LILRA2, LILRA3, LILRA5,
LILRA6, LILRB1, LILRB2, LILRB3, LIPN, LMO2, LPCAT2, LRRC25, LRRK2, LST1, LY86, LYN, LYST, LYZ, MAN2B1, MAP3K3, MAPK14, MBNL1, MCEMP1, MCL1, MEFV, MEGF9, MNDA, MPEG1, MS4A6A,
MS4A7, MX2, MXD1, MYD88, MYO1F, MYO1G, MYO9B, NADK, NAIP, NAMPT, NBEAL2, NCF1, NCF1B, NCF1C, NCF2, NCF4, NCOA4, NFAM1, NFKBIZ, NHSL2, NIBAN1, NLRC4, NLRP12, NLRP3, NOD2,
NPL, NRROS, NUMB, OGFRL1, OSCAR, P2RY13, PADI4, PARVG, PIK3AP1, PIK3CG, PIK3R5, PILRA, PLBD1, PLCB2, PLEK, PLEKHO2, PLXDC2, PLXNC1, PNRC1, PPP1R18, PRAM1, PREX1, PRKCD, PROK2, PSTPIP2,
PTAFR, PTK2B, PTPN6, PTPRC, PTPRE, PTPRJ, PYGL, RAB44, RASGRP4, RASSF2, RCSD1, RELT, RGS19, RHOG, RIN3, RIPOR2, RNASE2, RNF144B, RNF149, RPS6KA1, S100A8, S100A9, SERPINB1, SH3BP2, SIGLEC10,
SIGLEC14, SIGLEC5, SIGLEC9, SIPA1, SIRPA, SIRPB1, SIRPB2, SLC11A1, SLC12A6, SLC15A3, SLC43A2, SLC6A6, SLC7A7, SMAP2, SMCHD1, SORL1, SPI1, SRGN, SSH2, STAT6, STK10, STX11, STXBP2, SYK, TBXAS1,
TCIRG1, TET2, TFEC, THEMIS2, TLN1, TLR1, TLR2, TLR4, TLR6, TLR8, TMEM154, TMEM170B, TNFAIP2, TNFRSF10C, TNFRSF1B, TNFSF13, TREM1, TXNIP, TYMP, TYROBP, UNC13D, VASP, VNN2, WAS, WIPF1
